# primitive meninx

Organism: Danio rerio
Source: Alliance of Genome Resources curated wild-type expression
Aspect: zebrafish anatomy

The vascularized fibrous sheath that surrounds the central nervous system.

Genes expressed here (6):
- col12a1a (collagen, type XII, alpha 1a): (Pharyngula:Prim-5, immunohistochemistry) PMID:18983916; (Hatching:Long-pec, RNA in situ) PMID:18983916
- col14a1a (collagen, type XIV, alpha 1a): (Pharyngula:Prim-5, immunohistochemistry) PMID:23325806
- col1a1a (collagen, type I, alpha 1a): (Larval:Day 4, RNA in situ) PMID:26876635
- emilin1b (elastin microfibril interfacer 1b): (Pharyngula:Prim-5, RNA in situ) PMID:18095348
- foxc1b (forkhead box C1b): (Larval:Protruding-mouth, RNA in situ) PMID:39415595
- mlc1 (modulator of VRAC current 1): (Adult, immunohistochemistry) PMID:24824219

Further genes annotated to more specific terms (7):
rbp4, enkur, gmnc, igfbp2a, foxj1a, dkk3b, clu

Identifier: ZFA:0001355
Synonyms: meninges; meninx primitiva
Parent terms: is a anatomical entity; is a multi-tissue structure; part of nervous system
Child terms with annotated genes: tela chorioidea (7)
